Gene group: Mitotoic chromosomal passenger complex (CPC-MIT)
Species: Drosophila melanogaster
Database: FlyBase gene groups
Identifier: FBgg0001833
Parent terms: subgroup of Chromosomal passenger complexes (CPC)

Members (4):
borr, Det, aurB, Incenp
